RBMS1
Homo sapiens, miEAA, miRTarBase mature

microRNAs (9):
hsa-miR-124-3p, hsa-miR-1249-3p, hsa-miR-16-5p, hsa-miR-30a-5p, hsa-miR-325, hsa-miR-3976, hsa-miR-4662a-5p, hsa-miR-6758-5p, hsa-miR-6856-5p
